PPP2CA (protein phosphatase 2 catalytic subunit alpha)
Homo sapiens, ChIP-Atlas target genes

Method: ChIP-seq peaks within 1 kb of the transcription start site, averaged over public experiments; at most 1,000 genes are listed

Genes ranked by mean peak score (308):
SPATC1L, CCDC124, C1orf174, CXXC1, SLX4IP, SLMAP, SP2, METTL3, USP31, THAP4, ATG4B, LEMD2, ALOXE3, CDK5RAP2, NELFA, CCDC174, PTBP1, TPGS1, PGK1, FZD1, PRKCSH, ODAD3, DYNC2I2, PREPL, CAMKMT,
RAB7A, VPS35L, TBC1D17, AKT1S1, SCYL3, ERCC1, ATP13A1, SZRD1, ZNF524, FIZ1, WDR74, DNM2, POLR3E, CRADD, KAT7, HIBADH, PPEF1, MTRNR2L8, PRPSAP1, JUND, TCP11L1, MYLIP, TXNDC15, DEDD, HACD2,
ZNF484, UBE2I, PSMB5, MORF4L1, YWHAE, ARID3A, BMF, PXMP2, POLG, POLE, METTL26, UFD1, CDC45, UQCRH, LRRC41, POLDIP3, STRIP1, PRRC2A, ZBTB4, POLR2A, FLOT1, SIRT4, SDF4, B3GALT6, KHSRP,
MAF1, RFX1, ZNF688, JARID2, RACK1, TAF4, NR1H3, ACP2, C12orf57, TM9SF4, MPDU1, LOC100996842, LRP6, FBH1, ANKRD16, FEM1A, H1-2, BCAR3, ZSWIM3, ACOT8, PRR14, H3C15, H3C14, PCIF1, CPEB4,
FLAD1, TOR1A, RNF121, LOC100133315, CALM1, NT5C2, CCN1, H2BC21, H2AC21, H2AC20, PUSL1, H4C15, H4C14, ACAP3, PTP4A1, TOMM40L, H2BC5, H1-4, JUNB, EGR1, KRT8, MTRNR2L2, RRM1, UFC1, TAF5,
MAP1LC3B, FBXO31, EIF1, PPP6R3, RPL11, MAT2A, YY1, KMT2A, COQ9, CIAPIN1, DOHH, USE1, MED25, SFSWAP, MYNN, H3C2, NDUFS7, FOS, DPAGT1, LDLR, NDUFS2, EVI5L, TMEM131, NDUFB5, MRPL47,
RNF220, EIF4A1, ECH1, H2AC19, H2AC18, FAM53C, CDC25C, SRSF7, KNTC1, PKNOX1, TUBA1C, PABPN1, IMP4, DPP9, VMA22, CYTH2, RPS29, FAIM, CALM2, COA1, TEKTIP1, AMN1, AK2, ZSWIM4, ZC3H6,
TOM1L2, DRC3, ATL2, B4GAT1, ACTB, RPL10A, TAF8, NLK, H2BC11, H2AC11, MRTFA, TMED10, SH3BP5L, NOP53, H4C12, CSRNP2, PPIA, CARD8, BROX, AIDA, ATXN7L2, ZNF585A, JPT1, ARHGAP39, ZSWIM6,
SNRPB, AP3S1, KDM4B, FBXL19, SESN1, TTC17, ELOB, HNRNPUL1, STX6, RNF135, TM2D1, RHOB, PTPA, PBLD, HNRNPH3, CRAT, PGAP2, FASN, NAPEPLD, MCL1, TOLLIP, EEF2, ATG9A, ANKZF1, TAF6,
E2F4, CNPY4, ANKHD1-EIF4EBP3, ANKHD1, LMTK2, ATP5F1A, COX10, CCN2, STX18, PIM3, PLK2, AFF1, RPL31, DAXX, RPS27, PSMD8, H3C13, H2BC18, KRT17, DPY19L4, SMDT1, ZWILCH, RPS3, RPL4, H2BC4,
H2AC6, ZNF613, RPS7, PPP2R5A, GSK3B, DDX39B, ZMYM2, ZNF124, EIF2D, KDM4A, EIF4G2, ZNF621, CNNM2, TOB2, MRPS7, GGA3, RPL5, H2BC17, H2AC17, USF1, SFT2D3, H3C7, EPC1, CIC, SNX15,
OGFOD2, RPS10-NUDT3, RPS10, ATE1, RABL6, SDCBP, TTI2, RPL12, LRSAM1, GTF3C6, GART, LOC389831, KNSTRN, MSANTD2, CEBPA, ZNF143, RPL13A, GTF2IRD2B, SCRIB, POFUT1, PLAGL2, ZNF564, POLR2J3, NDUFB1, CPSF2,
EEF1A1, RTTN, POR, HIC2, NUP188, DOLK, STRN4, FKRP
